# BI-25CL

Organism: Homo sapiens
Source: Probes & Drugs

Targets (8):
- GRIN3B (glutamate ionotropic receptor NMDA type subunit 3B): biochemical pActivity 4.3
- GRIN2D (glutamate ionotropic receptor NMDA type subunit 2D): biochemical pActivity 4.3
- GRIN2C (glutamate ionotropic receptor NMDA type subunit 2C): biochemical pActivity 4.3
- GRIN1 (glutamate ionotropic receptor NMDA type subunit 1): biochemical pActivity 4.3
- GRIN2B (glutamate ionotropic receptor NMDA type subunit 2B): biochemical pActivity 4.3
- OPRM1 (opioid receptor mu 1): biochemical pActivity 5.22
- GRIN2A (glutamate ionotropic receptor NMDA type subunit 2A): biochemical pActivity 4.3
- GRIN3A (glutamate ionotropic receptor NMDA type subunit 3A): biochemical pActivity 4.3
